WF-47-JS03
Homo sapiens, Probes & Drugs

Targets (6):
- CCDC6 (coiled-coil domain containing 6): cellular pActivity 8.28
- ETV6 (ETS variant transcription factor 6): cellular pActivity 6.0
- KCNH2 (potassium voltage-gated channel subfamily H member 2): cellular pActivity 6.11
- KDR (kinase insert domain receptor): cellular pActivity 6.0
- KIF5B (kinesin family member 5B): cellular pActivity 8.77
- RET (ret proto-oncogene): inhibitor; biochemical pActivity 9.07
